Set: abnormality of the peritoneum
Species: Homo sapiens
Database: Harmonizome dataset HPO Gene-Disease Associations
Description: An abnormality of the peritoneum. (Human Phenotype Ontology, HP_0002585)
Link: http://compbio.charite.de/hpoweb/showterm?id=HP:0002585
Set type: phenotype
Association: gene-phenotype associations by mapping disease genes to disease phenotypes
Measurement: association by data aggregation

Genes (17):
BCL2, BCL6, BRCA1, COL1A1, COL5A1, COL5A2, ELP1, EWSR1, F5, HLA-DRB1, JAK2, MEFV, MVK, SLC29A3, SOX18, TNFRSF1A, WT1
